hypoxanthine metabolic process
Candida albicans SC5314, Gene Ontology annotations

The chemical reactions and pathways involving hypoxanthine, 6-hydroxy purine, an intermediate in the degradation of adenylate. Its ribonucleoside is known as inosine and its ribonucleotide as inosinate.

Identifier: GO:0046100
Synonyms: hypoxanthine metabolism
Parent terms: is a purine nucleobase metabolic process
Child terms with annotated genes: hypoxanthine biosynthetic process (1)
Aspect: biological process
Evidence codes: IBA biological aspect of ancestor

Genes annotated directly (1):
- HPT1 (hypoxanthine phosphoribosyltransferase): involved in, IBA

Further genes annotated to more specific terms (1):
AAH1
